Transcription factor: BACH2 (BACH transcriptional regulator 2)
Species: Homo sapiens
Database: ChEA3, Enrichr query co-occurrence library
Content: the 300 genes that most often appear with the factor in gene lists submitted for enrichment analysis

Co-occurring genes (298):
EGR1, FOS, ETS1, RORA, NCOA3, PXDN, AFF3, SMIM29, BHLHE40, BCL11A, LRIG1, FOXP1, FOXO1, LEF1, HHAT, TCF7L2, EBF1, NFIA, DLEC1, SMAD7, IRS2, FOSL2, SATB1, ZFP36L1, CCND2,
MRTFA, PIK3R1, CREB5, ARID5B, AURKB, BCL11B, EGR2, ABCA1, CXCR4, ZFHX3, ZBTB20, SOX4, AUTS2, ATXN1, THBS1, JUN, SGK1, NAV2, KLF6, BCL2, NFIB, DUSP12, CELF2, MEF2C, ATF3,
ZEB2, CELSR1, PLPPR3, DUSP6, PTP4A3, ID3, DDR2, ZMIZ1, IGF1R, KLF4, TOX, SMAD3, MYC, CDK6, CHD6, TGFBR3, CADM1, MAF, DPYSL2, ST6GAL1, HIVEP2, KLF12, DDIT4, PRDM1, BCL6,
PRKCB, SETBP1, ABLIM1, CDKN1A, IRF8, RIPOR2, TNFAIP3, PDE4D, BTG2, EFNB2, CHD7, ARL4C, TRIB2, BCL2L11, SERPINB8, FYN, AHNAK, RUNX1, NR4A2, NRP1, NFIL3, NELL2, PFKFB3, TRIB1, LPP,
DUSP4, RASGRP1, PMEPA1, EPHA4, VCAN, NEDD4L, ANK3, TXNIP, HOOK2, MEIS2, S1PR1, RUNX1T1, PDE4B, TRAF3, MTSS1, GAS7, PLXNA2, PLEKHG1, RGS2, PSD3, PDPK1, ZBTB16, EFNA2, TNC, ANK1,
HDAC9, LONP1, SOX5, EGR3, CRIM1, NR3C1, NEDD9, CD83, KIF26B, HOOK1, DOCK4, DOCK9, TIAM1, SORL1, LTBP1, PTPRD, TEAD1, ITM2C, HECA, ZFP36L2, FBXO32, JARID2, GADD45B, SAMD4A, TRPS1,
CCN2, VIM, MAFB, NR4A1, SPRY1, RETREG1, SIPA1L2, IRF1, DUSP5, PRKCA, JUNB, TNS1, ACTN1, AKAP12, ID2, ERRFI1, TNS3, PBX1, CTDSP2, TGFBR2, CPEB4, GSE1, MAML2, LGALS12, RHOB,
SH3PXD2A, PAG1, NREP, KIF21B, PIGU, CHST15, NUAK1, IKZF1, FRMD4A, PHLDA1, NR4A3, IGFBP5, ATP8A1, CAMTA1, ARHGAP26, ITGA6, DPYSL3, PRDM16, LHFPL2, MN1, UTRN, FOXN3, FOSB, ELMO1, DPP4,
LPAR1, SLC38A1, PPP1R16B, RALGPS2, SULF2, ZHX2, NOTCH2, TTC28, SPRED2, FLNB, TIMP3, NCALD, NDRG1, SORCS2, FGFR1, TENM4, BTG1, PALLD, ANK2, NCAM1, KLF2, PLXNC1, TLE4, SOCS3, RREB1,
PLCB1, IL6ST, FNDC3B, DCLK1, FAM107B, ADAM19, FAT4, CEBPB, CADPS2, PLPP3, STAT4, CDK14, ROBO1, MLF2, MYLK, LIFR, DST, KLF13, CITED2, ETV5, PLAGL1, PLCL1, NFATC1, AKT3, SOX6,
ZFP36, NCOR2, SLCO3A1, ZEB1, FRMD4B, PHACTR2, ARRDC3, CAMK1D, GATD3, CDH2, TENT5C, CBLB, PRKCE, SYNE1, ALCAM, FZD9, CHST11, KLF7, JAG1, HIVEP3, EPAS1, VSIG2, RBMS3, PELI2, CD44,
FOXO3, MYO10, MAP1B, CCN1, SLIT2, EMP1, NFIX, CYRIA, ARHGEF3, IL7R, TNIK, SLC7A11, ETV1, FN1, COL5A1, NR2F2, EFNA5, CUX1, HIPK2, TSC22D3, PCDH9, DNPEP, DUSP10
